GO term: GATOR2 complex
Species: Candidozyma auris
Database: Gene Ontology annotations
Description: A multiprotein subcomplex of the GATOR complex that regulates TORC1 signaling by interacting with the Rag GTPase. In human, this complex consists of WDR24, WDR59, MIOS, SEH1L, and SEC13. In S. cerevisiae, this complex is referred to as SEACAT and contains the Sea2p, Sea3p, Sea4p, Seh1p, Sec13p proteins.
Identifier: GO:0061700
Synonyms: SEACAT complex
Parent terms: is a protein-containing complex; part of Seh1-associated complex
Aspect: cellular component
Evidence codes: IEA electronic annotation

Genes annotated directly: part of, IEA (5):
B9J08_000289, B9J08_001099, B9J08_001245, B9J08_004220, B9J08_004246
